Organism: Caenorhabditis elegans
Source: WormEnrichr library Anatomy AutoRIF Predicted zscore
Set type: genes predicted for the term from their co-expression with genes already linked to it

Genes (200):
adr-1, ain-2, alg-2, ani-1, arf-1, asd-1, ash-2, attf-2, atz-1, bath-9, baz-2, bet-2, bra-1, C01G6.3, C05D9.7, C06A6.2, C06E1.1, C07D10.5, C09E7.4, C35E7.5, C39B5.2, C40A11.2, C52B9.8, cam-1, capg-1,
cav-1, cbp-1, ccr-4, cdc-14, cdc-25.2, cdk-4, cdl-1, cdt-1, cec-4, cec-5, cec-8, ced-4, ced-9, ceh-20, ceh-58, ceh-86, chd-3, chd-7, chdp-1, cht-1, citk-1, cnt-2, coh-1, csk-1, cya-1,
cyd-1, cyk-4, die-1, dpff-1, dpy-21, dpy-26, dpy-27, E02D9.1, ebax-1, EEED8.15, efl-1, efn-4, egl-27, ekl-4, elof-1, emb-5, epc-1, epg-7, eya-1, F12F6.1, F13C5.2, F20C5.6, F31A3.5, F33E2.5, F44F1.6,
F48F7.6, F52D10.2, F53B3.5, F53H1.4, F54D5.5, F59C12.3, fbxc-51, flcn-1, fox-1, gei-4, gfl-1, gsp-2, hcp-6, hel-1, hil-3, his-24, his-72, hlh-2, hmg-1.1, hmg-1.2, hmg-11, hmp-1, hrpa-1, hrpr-1, hst-6,
htz-1, icp-1, igcm-3, ing-3, inx-2, inx-3, isw-1, jhdm-1, jmjd-2, K04B12.2, kal-1, kle-2, let-418, let-526, lido-9, lin-54, lin-66, lsy-2, lsy-22, mab-20, mbk-2, mcm-7, mes-4, mig-14, mig-2,
mrg-1, nfyb-1, noca-1, nono-1, nova-1, nra-3, nrd-1, nrde-3, pabp-2, panl-3, pbrm-1, pcmd-1, pig-1, pix-1, pkn-1, pola-1, pqe-1, pqn-21, R05F9.9, R09F10.3, R11G1.7, rbr-2, rif-1.1, rsp-2, rsp-4,
rsp-6, sam-4, sax-3, scc-1, sdc-1, sdn-1, set-1, set-16, sex-1, skr-21, sms-2, snfc-5, spat-3, spdl-1, sto-1, sup-17, sur-2, swan-1, swsn-1, swsn-4, swsn-6, swsn-7, sys-1, T05H10.4, T09B4.5,
T23C6.4, T23F11.4, T24B8.3, T26C12.3, tam-1, top-1, top-2, tres-1, ubc-3, unc-37, unc-71, unc-84, W05H9.2, wrm-1, xpo-1, Y39G8B.2, Y42H9AR.4, Y48G1C.12, Y49A10A.2, Y4C6B.1, Y69A2AR.28, Y82E9BR.17, zen-4, ZK1053.4, ZK484.3

Gene list: midbody
